superoxide metabolic process
Xenopus laevis, Gene Ontology annotations

The chemical reactions and pathways involving superoxide, the superoxide anion O2- (superoxide free radical), or any compound containing this species.

Identifier: GO:0006801
Synonyms: oxygen free radical metabolic process; oxygen free radical metabolism; superoxide free radical metabolic process; superoxide free radical metabolism; superoxide metabolism
Parent terms: is a reactive oxygen species metabolic process
Aspect: biological process
Evidence codes: IEA electronic annotation

Genes annotated directly: acts upstream of or within, IEA (6):
sod3.S, sod2.L, ccs.L, sod2.S, sod1.S, sod1.L
